# mitotic cell cycle phase transition

Organism: Candida dubliniensis CD36
Source: Gene Ontology annotations
Aspect: biological process
Evidence codes: IEA electronic annotation

The cell cycle process by which a cell commits to entering the next mitotic cell cycle phase.

Genes annotated directly (2):
- CLB4 (B-type cyclin): acts upstream of or within, IEA
- CLB2 (B-type cyclin): acts upstream of or within, IEA

Further genes annotated to more specific terms (3):
- CDC28 (cyclin-dependent serine/threonine-protein kinase)
- CDC7 (serine/threonine protein kinase)
- SWI6 (transcriptional regulator)

Identifier: GO:0044772
Parent terms: is a cell cycle phase transition; is a mitotic cell cycle process
Child terms with annotated genes: G1/S transition of mitotic cell cycle (3); G2/M transition of mitotic cell cycle (1)
